# decreased level of nucleotide metabolism gene mRNA during vegetative growth

Organism: Schizosaccharomyces pombe
Source: PomBase single-locus phenotype annotations

A cell phenotype observed in the vegetative growth phase of the life cycle in which the amount of one or more nucleotide metabolism RNAs measured in a cell is lower than normal (i.e. lower than observed in wild-type cells). Nucleotide metabolism RNAs are transcribed from genes whose products are involved in any nucleotide metabolic process.

Genes whose perturbation gives this phenotype (1):
- zrt1 (high-affinity Zn(2+) transporter Zrt1): zrt1-W141->stop (partial_amino_acid_deletion, Not assayed or wild type, transcript expression level) PMID:18203864

Identifier: FYPO:0004712
Synonyms: decreased level of nucleotide metabolism gene RNA during vegetative growth; decreased level of nucleotide metabolism gene transcripts during vegetative growth; reduced level of nucleotide metabolism gene mRNA during vegetative growth
Parent terms: is a decreased RNA level during vegetative growth
